Transcription factor: RPN4 (stress-regulated transcription factor RPN4) (part 1 of 2)
Species: Saccharomyces cerevisiae
Database: TFLink, small- and large-scale evidence

Targets (4843):
AAC1, AAC3, AAD10, AAD14, AAD15, AAD16, AAD3, AAD6, AAH1, AAP1, AAR2, AAT1, AAT2, ABD1, ABF1, ABF2, ABM1, ABP1, ABP140, ABZ1, ABZ2, ACA1, ACB1, ACC1, ACE2,
ACF2, ACF4, ACH1, ACL4, ACM1, ACO1, ACP1, ACS1, ACS2, ACT1, ADA2, ADD37, ADD66, ADE1, ADE12, ADE13, ADE16, ADE17, ADE2, ADE3, ADE5, ADE6, ADE8, ADH1, ADH3,
ADH4, ADH5, ADI1, ADK1, ADK2, ADO1, ADP1, ADR1, ADY2, ADY3, ADY4, AEP1, AEP2, AEP3, AFG1, AFG2, AFG3, AFI1, AFR1, AFT1, AFT2, AGA1, AGA2, AGC1, AGE1,
AGE2, AGP1, AGP2, AGP3, AGX1, AHA1, AHC1, AHC2, AHP1, AI1, AI2, AI3, AI4, AI5_ALPHA, AI5_BETA, AIF1, AIM10, AIM11, AIM14, AIM17, AIM18, AIM19, AIM2, AIM20, AIM21,
AIM22, AIM23, AIM25, AIM26, AIM29, AIM3, AIM32, AIM33, AIM34, AIM39, AIM4, AIM41, AIM44, AIM45, AIM46, AIM6, AIM7, AIM9, AIP1, AIR1, AIR2, AKL1, AKR1, AKR2, ALA1,
ALB1, ALD2, ALD3, ALD4, ALD5, ALD6, ALE1, ALG1, ALG12, ALG13, ALG14, ALG2, ALG3, ALG5, ALG6, ALG7, ALG8, ALG9, ALK1, ALK2, ALO1, ALP1, ALR1, ALR2, ALT1,
ALT2, ALY1, ALY2, AMA1, AMD1, AMD2, AME1, AMN1, AMS1, ANB1, ANP1, ANR2, ANS1, ANT1, AOS1, APA1, APA2, APC1, APC11, APC2, APC4, APC5, APC9, APD1, APE1,
APE2, APE3, APE4, API2, APJ1, APL1, APL2, APL3, APL4, APL5, APL6, APM1, APM2, APM3, APM4, APN1, APN2, APP1, APQ12, APS3, APT1, APT2, AQR1, AQY1, AQY2,
ARA1, ARA2, ARB1, ARC1, ARC15, ARC18, ARC35, ARC40, ARD1, ARE1, ARE2, ARF1, ARF2, ARF3, ARG1, ARG3, ARG4, ARG5, ARG7, ARG8, ARG80, ARG81, ARG82, ARH1, ARI1,
ARK1, ARL1, ARL3, ARN1, ARN2, ARO1, ARO10, ARO2, ARO3, ARO4, ARO7, ARO8, ARO80, ARO9, ARP1, ARP2, ARP3, ARP5, ARP6, ARP7, ARP8, ARP9, ARR1, ARR2, ARR3,
ART10, ART5, ARV1, ARX1, ASA1, ASC1, ASE1, ASF1, ASF2, ASG1, ASH1, ASI1, ASI2, ASI3, ASK1, ASK10, ASM4, ASN1, ASN2, ASP1, ASP3-1, ASP3-2, ASP3-3, ASP3-4, ASR1,
AST1, AST2, ATC1, ATE1, ATF1, ATF2, ATG1, ATG10, ATG11, ATG12, ATG13, ATG14, ATG15, ATG17, ATG18, ATG19, ATG2, ATG20, ATG21, ATG22, ATG23, ATG26, ATG27, ATG29, ATG3,
ATG31, ATG32, ATG33, ATG34, ATG38, ATG39, ATG4, ATG40, ATG41, ATG5, ATG7, ATG8, ATG9, ATH1, ATM1, ATO2, ATO3, ATP1, ATP10, ATP11, ATP12, ATP14, ATP15, ATP16, ATP17,
ATP18, ATP19, ATP2, ATP20, ATP22, ATP23, ATP25, ATP3, ATP4, ATP5, ATP6, ATP7, ATP8, ATR1, ATS1, ATX1, ATX2, AUA1, AUR1, AUS1, AVL9, AVO1, AVO2, AVT1, AVT2,
AVT3, AVT4, AVT5, AVT6, AVT7, AXL1, AXL2, AYR1, AYT1, AZF1, AZR1, BAG7, BAP2, BAP3, BAR1, BAS1, BAT1, BAT2, BBC1, BBP1, BCD1, BCH1, BCH2, BCK1, BCK2,
BCP1, BCS1, BCY1, BDF1, BDH1, BDH2, BDP1, BDS1, BEM1, BEM2, BEM3, BEM4, BER1, BET1, BET2, BET3, BET4, BET5, BFR1, BFR2, BGL2, BI2, BI3, BI4, BIG1,
BIK1, BIM1, BIO2, BIO3, BIO4, BIO5, BIR1, BIT2, BLI1, BLM10, BLS1, BMH1, BMH2, BMS1, BMT2, BMT5, BMT6, BNA1, BNA3, BNA4, BNA5, BNA6, BNA7, BNI1, BNI4,
BNI5, BNR1, BNS1, BOI1, BOI2, BOL1, BOL2, BOL3, BOP2, BOP3, BOR1, BOS1, BPH1, BPL1, BPT1, BRE1, BRE4, BRE5, BRF1, BRL1, BRN1, BRO1, BRR1, BRR2, BRR6,
BRX1, BSC5, BSC6, BSD2, BSP1, BST1, BTN2, BTS1, BTT1, BUB1, BUB2, BUB3, BUD13, BUD14, BUD16, BUD17, BUD2, BUD20, BUD21, BUD22, BUD23, BUD25, BUD26, BUD27, BUD28,
BUD3, BUD31, BUD32, BUD4, BUD5, BUD6, BUD7, BUD8, BUD9, BUG1, BUL1, BUL2, BUR2, BUR6, BXI1, BYE1, BZZ1, CAB1, CAB2, CAB3, CAB4, CAB5, CAC2, CAD1, CAF120,
CAF130, CAF16, CAF20, CAF4, CAF40, CAJ1, CAK1, CAM1, CAN1, CAP1, CAP2, CAR1, CAR2, CAT2, CAT5, CAX4, CBC2, CBF1, CBF2, CBF5, CBK1, CBP2, CBP3, CBP4, CBP6,
CBR1, CBS1, CBS2, CBT1, CCA1, CCC1, CCC2, CCE1, CCH1, CCL1, CCM1, CCP1, CCR4, CCS1, CCT2, CCT3, CCT4, CCT5, CCT6, CCT7, CCT8, CCW12, CCW14, CCW22, CCZ1,
CDC1, CDC10, CDC11, CDC12, CDC123, CDC14, CDC15, CDC16, CDC19, CDC20, CDC21, CDC23, CDC24, CDC25, CDC26, CDC27, CDC28, CDC3, CDC31, CDC33, CDC34, CDC36, CDC37, CDC39, CDC4,
CDC40, CDC42, CDC43, CDC45, CDC48, CDC5, CDC50, CDC53, CDC55, CDC60, CDC7, CDC73, CDC8, CDC9, CDD1, CDH1, CDS1, CEF1, CEG1, CEM1, CET1, CEX1, CFD1, CFT1, CFT2,
CGI121, CGR1, CHA1, CHA4, CHC1, CHD1, CHK1, CHL1, CHL4, CHO1, CHO2, CHS1, CHS2, CHS3, CHS5, CHS6, CHS7, CHZ1, CIA1, CIC1, CIK1, CIN1, CIN2, CIN4, CIN5,
CIN8, CIR1, CIR2, CIS3, CIT1, CIT2, CIT3, CKA1, CKA2, CKB1, CKB2, CKI1, CKS1, CLA4, CLB1, CLB2, CLB3, CLB4, CLB5, CLB6, CLC1, CLD1, CLF1, CLG1, CLN1,
CLN2, CLN3, CLP1, CLU1, CMC1, CMC2, CMD1, CMK1, CMK2, CMP2, CMS1, CNA1, CNB1, CNE1, CNL1, CNM67, CNN1, CNS1, COA1, COA3, COA4, COA6, COB, COF1, COG1,
COG2, COG3, COG4, COG7, COG8, COP1, COQ1, COQ10, COQ11, COQ2, COQ3, COQ4, COQ5, COQ6, COQ8, COQ9, COR1, COS1, COS10, COS111, COS2, COS3, COS4, COS6, COS7,
COS8, COS9, COT1, COX1, COX10, COX11, COX12, COX13, COX14, COX15, COX16, COX17, COX18, COX19, COX2, COX20, COX23, COX3, COX4, COX5A, COX5B, COX6, COX7, COX8, COX9,
COY1, CPA1, CPA2, CPD1, CPR1, CPR2, CPR3, CPR4, CPR5, CPR6, CPR8, CPS1, CPT1, CQD2, CRC1, CRD1, CRF1, CRG1, CRH1, CRM1, CRN1, CRP1, CRR1, CRS5, CRT10,
CRZ1, CSC1, CSE1, CSE2, CSE4, CSF1, CSG2, CSH1, CSI1, CSI2, CSL4, CSM1, CSM2, CSM3, CSN9, CSR1, CSR2, CST26, CST6, CST9, CTA1, CTF13, CTF18, CTF19, CTF3,
CTF4, CTH1, CTI6, CTK1, CTK2, CTK3, CTL1, CTM1, CTP1, CTR1, CTR2, CTR3, CTR86, CTR9, CTS1, CTS2, CTT1, CUE1, CUE2, CUE3, CUE4, CUE5, CUL3, CUP1-1, CUP1-2,
CUP2, CUP9, CUR1, CUS2, CUZ1, CWC15, CWC21, CWC22, CWC23, CWC24, CWC25, CWC27, CWH41, CWH43, CWP1, CWP2, CYB2, CYB5, CYC1, CYC2, CYC3, CYC7, CYC8, CYM1, CYR1,
CYS3, CYS4, CYT1, CYT2, DAD1, DAD2, DAD3, DAD4, DAK1, DAK2, DAL2, DAL3, DAL4, DAL5, DAL7, DAL81, DAL82, DAM1, DAN1, DAN4, DAP1, DAP2, DAS1, DAT1, DBF2,
DBF20, DBP1, DBP10, DBP2, DBP3, DBP5, DBP6, DBP7, DBP8, DBP9, DBR1, DCC1, DCD1, DCG1, DCI1, DCN1, DCP1, DCP2, DCR2, DCS1, DCS2, DCW1, DDC1, DDI1, DDI2,
DDI3, DDP1, DDR2, DDR48, DED1, DED81, DEF1, DEG1, DEP1, DER1, DET1, DFG10, DFG16, DFG5, DFM1, DFR1, DGA1, DGK1, DGR2, DHH1, DIA1, DIA2, DIA3, DIA4, DIB1,
DIC1, DID2, DID4, DIE2, DIF1, DIG1, DIG2, DIM1, DIN7, DIP2, DIP5, DIS3, DIT1, DIT2, DJP1, DLD2, DLD3, DLS1, DLT1, DMA1, DMC1, DML1, DNA2, DNF1, DNF2,
DNF3, DNL4, DNM1, DOA1, DOA4, DOC1, DOG1, DOG2, DOM34, DON1, DOP1, DOS2, DOT1, DOT5, DOT6, DPB2, DPB3, DPB4, DPH1, DPH2, DPH5, DPH6, DPL1, DPM1, DPP1,
DPS1, DRE2, DRN1, DRS1, DRS2, DSD1, DSE1, DSE2, DSE3, DSE4, DSF1, DSF2, DSK2, DSL1, DSN1, DSS4, DST1, DTD1, DTR1, DUG1, DUG2, DUG3, DUN1, DUO1, DUR1,
DUR3, DUS1, DUS3, DUS4, DUT1, DXO1, DYN1, DYN2, DYS1, EAF1, EAF3, EAF5, EAF6, EAF7, EAP1, EAR1, EBP2, EBS1, ECI1, ECL1, ECM1, ECM10, ECM11, ECM12, ECM13,
ECM14, ECM15, ECM16, ECM19, ECM2, ECM21, ECM22, ECM23, ECM25, ECM27, ECM29, ECM3, ECM30, ECM31, ECM32, ECM33, ECM38, ECM4, ECM5, ECM7, ECM8, ECM9, ECO1, ECT1, EDC1,
EDC2, EDC3, EDE1, EEB1, EFB1, EFG1, EFM1, EFM2, EFM3, EFM4, EFM5, EFM6, EFR3, EFT1, EGD1, EGD2, EGT2, EHD3, EHT1, EIS1, ELA1, ELC1, ELF1, ELG1, ELM1,
ELO1, ELO2, ELO3, ELP2, ELP3, ELP4, ELP6, EMC1, EMC2, EMC3, EMC4, EMC5, EMC6, EMG1, EMI1, EMI2, EMP24, EMP46, EMP47, EMP65, EMP70, EMW1, ENA1, ENA2, ENA5,
ENB1, ENO1, ENO2, ENP1, ENP2, ENT2, ENT3, ENT4, ENT5, ENV11, ENV7, ENV9, EOS1, EPL1, EPS1, EPT1, ERB1, ERC1, ERD1, ERD2, ERF2, ERG1, ERG10, ERG11, ERG12,
ERG13, ERG2, ERG20, ERG24, ERG25, ERG26, ERG27, ERG28, ERG3, ERG4, ERG5, ERG6, ERG7, ERG9, ERI1, ERJ5, ERO1, ERP1, ERP2, ERP3, ERP4, ERP5, ERP6, ERR1, ERR2,
ERR3, ERS1, ERT1, ERV1, ERV14, ERV15, ERV2, ERV25, ERV29, ERV41, ERV46, ESA1, ESBP6, ESC1, ESC2, ESC8, ESF1, ESF2, ESL1, ESL2, ESP1, ESS1, EST1, EST2, EST3,
ETP1, ETR1, ETT1, EUC1, EUG1, EXG1, EXG2, EXO1, EXO5, EXO70, EXO84, FAA1, FAA2, FAA3, FAA4, FAB1, FAD1, FAR10, FAR11, FAR3, FAR7, FAR8, FAS1, FAS2, FAT1,
FAU1, FBA1, FBP1, FBP26, FCF1, FCF2, FCP1, FCY1, FCY2, FCY21, FCY22, FDC1, FDH1, FDH2, FEN2, FES1, FET3, FET5, FEX1, FEX2, FHL1, FHN1, FIG1, FIG2, FIG4,
FIN1, FIP1, FIR1, FIS1, FIT1, FIT2, FIT3, FKH1, FKS1, FLC1, FLC2, FLC3, FLO1, FLO10, FLO11, FLO5, FLO8, FLO9, FLR1, FLX1, FMC1, FMN1, FMO1, FMP10, FMP16,
FMP23, FMP25, FMP27, FMP30, FMP32, FMP40, FMP41, FMP42, FMP45, FMP46, FMP48, FMP52, FMS1, FMT1, FOB1, FOL1, FOL2, FOL3, FOX2, FPK1, FPR1, FPR2, FPR3, FPR4, FPS1,
FRA1, FRD1, FRE1, FRE2, FRE3, FRE4, FRE5, FRE6, FRE7, FRE8, FRK1, FRM2, FRQ1, FRS1, FRS2, FRT1, FRT2, FSF1, FSH1, FSH2, FSH3, FTH1, FTR1, FUB1, FUI1,
FUM1, FUN12, FUN14, FUN19, FUN26, FUN30, FUR1, FUR4, FUS1, FUS2, FUS3, FYV10, FYV12, FYV4, FYV7, FYV8, FZF1, FZO1, GAA1, GAB1, GAC1, GAD1, GAL1, GAL10, GAL11,
GAL2, GAL7, GAL80, GAL83, GAP1, GAR1, GAS1, GAS2, GAS3, GAS4, GAS5, GAT1, GAT2, GAT3, GBP2, GCD1, GCD11, GCD2, GCD6, GCD7, GCG1, GCN1, GCN2, GCN20, GCN3,
GCN4, GCN5, GCR1, GCR2, GCS1, GCV1, GCV2, GCV3, GCY1, GDA1, GDB1, GDE1, GDH1, GDH2, GDH3, GDI1, GDS1, GDT1, GEA2, GEF1, GEM1, GEP3, GEP4, GEP5, GEP7,
GET1, GET2, GET3, GET4, GEX2, GFA1, GFD1, GFD2, GGA1, GGA2, GGC1, GIC1, GIC2, GID7, GID8, GIM3, GIM4, GIM5, GIN4, GIP1, GIP2, GIP3, GIP4, GIR2, GIS1,
GIS2, GIS3, GIS4, GIT1, GLC3, GLC7, GLC8, GLE2, GLG1, GLG2, GLK1, GLN1, GLN3, GLN4, GLO1, GLO2, GLO3, GLO4, GLR1, GLT1, GLY1, GMC1, GMH1, GNA1, GND1,
GND2, GNP1, GNT1, GOR1, GOS1, GOT1, GPA1, GPA2, GPB1, GPB2, GPD1, GPD2, GPG1, GPH1, GPI1, GPI10, GPI11, GPI12, GPI13, GPI14, GPI16, GPI17, GPI18, GPI19, GPI2,
GPI8, GPM1, GPM2, GPM3, GPN2, GPN3, GPP1, GPP2, GPR1, GPT2, GPX1, GPX2, GRC3, GRE1, GRE2, GRE3, GRH1, GRR1, GRS1, GRS2, GRX1, GRX2, GRX3, GRX4, GRX5,
GRX6, GRX7, GRX8, GSC2, GSF2, GSH1, GSH2, GSP1, GSP2, GSY1, GSY2, GTB1, GTF1, GTO1, GTR1, GTR2, GTS1, GTT1, GTT2, GTT3, GUA1, GUF1, GUK1, GUP1, GUP2,
GUS1, GUT1, GUT2, GVP36, GWT1, GYP1, GYP5, GYP6, GYP7, GYP8, GZF3, HAA1, HAC1, HAL1, HAL5, HAL9, HAP1, HAP2, HAP3, HAP4, HAP5, HAS1, HAT1, HAT2, HBN1,
HBS1, HBT1, HCA4, HCH1, HCM1, HCR1, HCS1, HDA2, HDA3, HEH2, HEK2, HEL1, HEL2, HEM1, HEM12, HEM14, HEM15, HEM2, HEM3, HEM4, HES1, HFD1, HFI1, HFM1, HGH1,
HHF1, HHO1, HHT1, HIF1, HIM1, HIP1, HIR1, HIR2, HIR3, HIS1, HIS2, HIS3, HIS4, HIS5, HIS6, HIS7, HKR1, HLJ1, HLR1, HMF1, HMG1, HMG2, HMI1, HMLALPHA1, HMLALPHA2,
HMO1, HMRA1, HMRA2, HMS1, HMS2, HMT1, HMX1, HNM1, HNT1, HNT2, HNT3, HOC1, HOF1, HOG1, HOL1, HOM2, HOM3, HOM6, HOP1, HOR7, HOS1, HOS2, HOS3, HOS4, HOT13,
HPA2, HPA3, HPC2, HPF1, HPM1, HPR1, HPT1, HRB1, HRD1, HRD3, HRI1, HRK1, HRP1, HRQ1, HRR25, HRT1, HRT3, HSC82, HSE1, HSF1, HSH49, HSK3, HSL1, HSL7, HSM3,
HSP10, HSP104, HSP12, HSP150, HSP26, HSP30, HSP31, HSP32, HSP33, HSP42, HSP60, HSP78, HSP82, HST1, HST2, HST3, HST4, HSV2, HTA1, HTA2, HTB1, HTB2, HTD2, HTL1, HTS1,
HTZ1, HUA1, HUA2, HUB1, HUG1, HUL4, HUL5, HUR1, HUT1, HVG1, HXK1, HXK2, HXT1, HXT11, HXT12, HXT13, HXT14, HXT15, HXT16, HXT17, HXT2, HXT3, HXT4, HXT5, HXT6,
HXT7, HXT9, HYM1, HYP2, HYR1, IAH1, IBD2, ICE2, ICL1, ICL2, ICP55, ICS2, ICT1, ICY1, IDH1, IDH2, IDI1, IDP1, IDP2, IDS2, IES1, IES2, IES3, IES4, IES5,
IES6, IFA38, IFH1, IFM1, IGD1, IGO1, IGO2, IKI1, IKI3, IKS1, ILM1, ILS1, ILV1, ILV2, ILV3, ILV5, ILV6, IMA1, IMA2, IMA3, IMA4, IMA5, IMD1, IMD2, IMD3,
IMD4, IME1, IME2, IME4, IMG1, IMG2, IMH1, IML1, IML2, IML3, IMO32, IMP1, IMP2, IMP2', IMP3, IMP4, INA17, INA22, INH1, INM1, INM2, INN1, INO1, INO4, INO80,
INP1, INP2, INP51, INP53, INP54, IOC2, IOC3, IOC4, IPI1, IPI3, IPK1, IPL1, IPP1, IPT1, IQG1, IRA1, IRA2, IRC10, IRC13, IRC15, IRC18, IRC19, IRC20, IRC21, IRC22,
IRC23, IRC24, IRC25, IRC3, IRC4, IRC5, IRC6, IRC7, IRC8, IRE1, IRR1, IRS4, ISA1, ISA2, ISC1, ISC10, ISD11, ISF1, ISM1, ISN1, ISR1, IST1, IST2, IST3, ISU1,
ISU2, ISW1, ISW2, ISY1, ITC1, ITR1, ITR2, ITT1, IVY1, IWR1, IXR1, IZH1, IZH2, IZH3, IZH4, JAC1, JEM1, JHD1, JHD2, JID1, JIP3, JIP4, JIP5, JJJ1, JJJ2,
JLP1, JLP2, JSN1, KAE1, KAP104, KAP114, KAP120, KAP122, KAP123, KAP95, KAR1, KAR2, KAR3, KAR4, KAR5, KAR9, KCC4, KCS1, KDX1, KEG1, KEI1, KEL1, KEL2, KEL3, KES1,
KEX1, KEX2, KGD1, KGD4, KHA1, KIC1, KIN1, KIN2, KIN3, KIN4, KIN82, KIP1, KIP2, KIP3, KKQ8, KNS1, KOG1, KRE1, KRE2, KRE28, KRE29, KRE5, KRE6, KRE9, KRI1,
KRR1, KRS1, KSP1, KSS1, KTI11, KTI12, KTR1, KTR2, KTR3, KTR4, KTR5, KTR6, KXD1, LAG1, LAG2, LAM1, LAM4, LAM5, LAM6, LAP2, LAP3, LAS1, LAS17, LAS21, LAT1,
LCB1, LCB2, LCB3, LCB4, LCB5, LCD1, LCL1, LCL2, LCL3, LCP5, LDB16, LDB17, LDB18, LDB19, LDB7, LDH1, LDS2, LEA1, LEE1, LEM3, LEO1, LEU1, LEU2, LEU3, LEU4,
LEU5, LEU9, LGE1, LHS1, LIA1, LIF1, LIN1, LIP1, LIP2, LIP5, LNP1, LOA1, LOC1, LOH1, LOS1, LOT5, LOT6, LPD1, LPP1, LPX1, LRE1, LRG1, LRO1, LRP1, LRS4,
LSB1, LSB3, LSB5, LSB6, LSC1, LSC2, LSG1, LSM1, LSM12, LSM2, LSM3, LSM4, LSM5, LSM6, LSM7, LSP1, LST4, LST7, LTE1, LTP1, LTV1, LYP1, LYS1, LYS12, LYS14,
LYS2, LYS20, LYS21, LYS4, LYS5, LYS9, MAC1, MAD1, MAD2, MAD3, MAE1, MAF1, MAG1, MAG2, MAK10, MAK11, MAK16, MAK21, MAK3, MAK31, MAK32, MAK5, MAL11, MAL12, MAL13,
MAL31, MAL32, MAL33, MAM1, MAM3, MAM33, MAP1, MAP2, MAS1, MAS2, MATALPHA1, MATALPHA2, MBA1, MBF1, MBP1, MBR1, MCA1, MCD1, MCD4, MCH4, MCH5, MCK1, MCM1, MCM10, MCM16,
MCM2, MCM21, MCM22, MCM3, MCM4, MCM5, MCM6, MCM7, MCP1, MCR1, MCT1, MCX1, MDE1, MDG1, MDH1, MDH2, MDH3, MDJ1, MDJ2, MDL1, MDL2, MDM1, MDM10, MDM12, MDM20,
MDM30, MDM31, MDM32, MDM34, MDM35, MDM36, MDM38, MDR1, MDS3, MDY2, MEC1, MEC3, MED1, MED11, MED2, MED4, MED6, MED7, MED8, MEF1, MEH1, MEI4, MEP1, MEP3, MER1,
MES1, MET1, MET10, MET12, MET13, MET14, MET16, MET17, MET18, MET2, MET22, MET28, MET3, MET30, MET31, MET32, MET5, MET6, MET7, MET8, MEU1, MEX67, MF(ALPHA)1, MF(ALPHA)2, MFA1,
MFA2, MFB1, MFG1, MFM1, MFT1, MGA1, MGA2, MGE1, MGM1, MGM101, MGR1, MGR2, MGR3, MGS1, MGT1, MHP1, MHR1, MHT1, MIA40, MIC10, MIC12, MIC19, MIC26, MIC27, MIC60,
MID1, MID2, MIF2, MIG1, MIG2, MIG3, MIH1, MIM1, MIP1, MIP6, MIR1, MIS1, MIT1, MIX14, MIX17, MIX23, MKC7, MKK1, MKK2, MKT1, MLC1, MLC2, MLF3, MLH1, MLH2,
MLH3, MLP1, MLP2, MMF1, MMM1, MMP1, MMR1, MMS1, MMS2, MMS21, MMS22, MMS4, MMT1, MMT2, MND1, MND2, MNE1, MNL1, MNL2, MNN1, MNN10, MNN11, MNN2, MNN4, MNN5,
MNN9, MNP1, MNR2, MNS1, MNT2, MNT3, MNT4, MOB1, MOB2, MOD5, MOG1, MOH1, MON1, MON2, MOT1, MOT2, MOT3, MPA43, MPC1, MPC2, MPC3, MPC54, MPD1, MPD2, MPE1,
MPH1, MPH2, MPH3, MPM1, MPP10, MPP6, MPS1, MPS2, MPS3, MPT5, MRC1, MRD1, MRE11, MRF1, MRH1, MRH4, MRI1, MRL1, MRM1, MRM2, MRN1, MRP1, MRP13, MRP17, MRP2,
MRP20, MRP21, MRP4, MRP49, MRP51, MRP7, MRP8, MRPL1, MRPL10, MRPL13, MRPL15, MRPL16, MRPL17, MRPL19, MRPL20, MRPL22, MRPL23, MRPL25, MRPL27, MRPL28, MRPL3, MRPL31, MRPL32, MRPL33, MRPL35,
MRPL36, MRPL37, MRPL38, MRPL39, MRPL4, MRPL40, MRPL44, MRPL49, MRPL50, MRPL51, MRPL6, MRPL7, MRPL8, MRPL9, MRPS12, MRPS16, MRPS17, MRPS18, MRPS28, MRPS35, MRPS5, MRPS8, MRPS9, MRS1, MRS2,
MRS3, MRS4, MRS6, MRT4, MRX1, MRX10, MRX11, MRX12, MRX3, MRX4, MRX6, MRX7, MRX8, MRX9, MSA1, MSA2, MSB1, MSB2, MSB3, MSB4, MSC1, MSC2, MSC3, MSC6, MSC7,
MSD1, MSE1, MSF1, MSG5, MSH1, MSH2, MSH3, MSH5, MSH6, MSI1, MSK1, MSL1, MSL5, MSM1, MSN1, MSN2, MSN4, MSN5, MSO1, MSP1, MSR1, MSS1, MSS11, MSS116, MSS18,
MSS4, MSS51, MST1, MST27, MST28, MSW1, MSY1, MTC1, MTC2, MTC3, MTC4, MTC5, MTC6, MTC7, MTD1, MTG1, MTG2, MTH1, MTL1, MTM1, MTO1, MTQ2, MTR10, MTR2, MTR3,
MTR4, MTW1, MUB1, MUD1, MUD2, MUK1, MUM2, MUM3, MUP1, MUP3, MUS81, MVB12, MVD1, MVP1, MXR1, MXR2, MYO1, MYO2, MYO3, MYO4, MYO5, MZM1, NAB2, NAB3, NAB6,
NAM2, NAM7, NAM8, NAM9, NAN1, NAP1, NAR1, NAS2, NAS6, NAT1, NAT2, NAT3, NAT4, NAT5, NBA1, NBP1, NBP2, NBP35, NCA2, NCB2, NCE101, NCE102, NCE103, NCL1, NCP1,
NCR1, NCS6, NDC1, NDC80, NDD1, NDE1, NDI1, NDJ1, NDL1, NDT80, NEJ1, NEM1, NEO1, NET1, NEW1, NFI1, NFS1, NFT1, NFU1, NGG1, NGL1, NGL2, NGL3, NGR1, NHA1,
NHP10, NHP2, NHP6A, NHP6B, NHX1, NIC96, NIF3, NIP1, NIP100, NIP7, NIS1, NIT1, NIT3, NKP1, NKP2, NMA1, NMA111, NMA2, NMD2, NMD3, NMD4, NMD5, NMT1, NNF1, NNF2,
NNK1, NNT1, NOB1, NOC2, NOC3, NOC4, NOG1, NOG2, NOP1, NOP10, NOP12, NOP13, NOP14, NOP16, NOP19, NOP2, NOP4, NOP53, NOP56, NOP58, NOP7, NOP8, NOP9, NOT3, NOT5,
NPA3, NPC2, NPL3, NPL4, NPL6, NPP1, NPP2, NPR1, NPR2, NPR3, NPT1, NPY1, NQM1, NRD1, NRG1, NRG2, NRK1, NRM1, NRP1, NRT1, NSA1, NSA2, NSE1, NSE3, NSE4
